Disease: congenital disorder of glycosylation type IIh
Species: Xenopus tropicalis
Database: Alliance of Genome Resources disease annotations
Description: A congenital disorder of glycosylation type II that has material basis in a mutation of the COG8 gene on chromosome 16q22.1.
Identifier: DOID:0070260
Synonyms: carbohydrate deficient glycoprotein syndrome type IIh; CDG2H; CDG IIh; CDGIIH; CDG IIIH; COG8-CDG
Parent terms: is a congenital disorder of glycosylation type II; is a autosomal recessive disease
Evidence codes: IEA electronic annotation

Associated genes (1):
- cog8 (component of oligomeric golgi complex 8): implicated via orthology, IEA based on COG8 (Hsa)
